# thyroid cartilage

Organism: Mus musculus
Source: Alliance of Genome Resources curated wild-type expression
Aspect: anatomical structure

Genes expressed here (92):
- Abtb2 (ankyrin repeat and BTB domain containing 2): (TS23, RNA in situ) PMID:21267068
- Acot6 (acyl-CoA thioesterase 6): (TS23, RNA in situ) PMID:21267068
- Adamts19 (ADAM metallopeptidase with thrombospondin type 1 motif 19): (TS23, RNA in situ) PMID:21267068
- Adgrg1 (adhesion G protein-coupled receptor G1): (TS23, RNA in situ) PMID:21267068
- Anxa1 (annexin A1): (TS23, RNA in situ) PMID:21267068
- Aqp1 (aquaporin 1): (TS23, RNA in situ) PMID:21267068
- Bcl9l (B cell CLL/lymphoma 9-like): (TS23, RNA in situ) PMID:21267068
- Bmp5 (bone morphogenetic protein 5): (TS23, RNA in situ) PMID:9475750; (TS23, RNA in situ) PMID:21267068
- Bmpr1b (bone morphogenetic protein receptor, type 1B): (TS23, RNA in situ) PMID:7750489
- Ccn2 (cellular communication network factor 2): (TS23, RNA in situ) PMID:21267068
- Chad (chondroadherin): (TS23, RNA in situ) PMID:21267068
- Cit (citron): (TS23, RNA in situ) PMID:21267068
- Clint1 (clathrin interactor 1): (TS23, RNA in situ) PMID:21267068
- Col27a1 (collagen, type XXVII, alpha 1): (TS23, RNA in situ) PMID:21267068
- Col2a1 (collagen, type II, alpha 1): (TS23, RNA in situ) PMID:21267068
- Col8a1 (collagen, type VIII, alpha 1): (TS23, RNA in situ) PMID:21267068
- Col9a1 (collagen, type IX, alpha 1): (TS23, RNA in situ) PMID:21267068
- Crispld1 (cysteine-rich secretory protein LCCL domain containing 1): (TS23, RNA in situ) PMID:21267068
- Cspg4 (chondroitin sulfate proteoglycan 4): (TS23, RNA in situ) PMID:21267068
- Cthrc1 (collagen triple helix repeat containing 1): (TS23, RNA in situ) PMID:21267068
- Cx3cl1 (C-X3-C motif chemokine ligand 1): (TS23, RNA in situ) PMID:21267068
- Cytl1 (cytokine-like 1): (TS23, RNA in situ) PMID:21267068
- Eme1 (essential meiotic structure-specific endonuclease 1): (TS23, RNA in situ) PMID:21267068
- Erg (ETS transcription factor): (TS23, RNA in situ) PMID:21267068
- Fasn (fatty acid synthase): (TS23, RNA in situ) PMID:21267068
- Fgfrl1 (fibroblast growth factor receptor-like 1): (TS23, RNA in situ) PMID:21267068
- Fkbp9 (FK506 binding protein 9): (TS23, RNA in situ) PMID:21267068
- Flnb (filamin, beta): (TS23, RNA in situ) PMID:21267068
- Foxp2 (forkhead box P2): (TS23, RNA in situ) PMID:21267068
- Fry (FRY microtubule binding protein): (TS23, RNA in situ) PMID:21267068
- Fzd9 (frizzled class receptor 9): (TS23, RNA in situ) PMID:21267068
- Gale (galactose-4-epimerase, UDP): (TS23, RNA in situ) PMID:21267068
- Gsc (goosecoid homeobox): (TS23, RNA in situ) PMID:9566956
- H2-T22 (histocompatibility 2, T region locus 22): (TS23, RNA in situ) PMID:21267068
- Haus4 (HAUS augmin-like complex, subunit 4): (TS23, RNA in situ) PMID:21267068
- Hmga1 (high mobility group AT-hook 1): (TS23, RNA in situ) PMID:21267068
- Hmga1b (high mobility group AT-hook 1B): (TS23, RNA in situ) PMID:21267068
- Irf6 (interferon regulatory factor 6): (TS23, RNA in situ) PMID:21267068
- Jak2 (Janus kinase 2): (TS23, RNA in situ) PMID:21267068
- Kank1 (KN motif and ankyrin repeat domains 1): (TS23, RNA in situ) PMID:21267068
- Kdelr3 (KDEL (Lys-Asp-Glu-Leu) endoplasmic reticulum protein retention receptor 3): (TS23, RNA in situ) PMID:21267068
- Lifr (LIF receptor alpha): (TS23, RNA in situ) PMID:21267068
- Lpar4 (lysophosphatidic acid receptor 4): (TS23, RNA in situ) PMID:21267068
- Lsr (lipolysis stimulated lipoprotein receptor): (TS23, RNA in situ) PMID:21267068
- Ltbp2 (latent transforming growth factor beta binding protein 2): (TS23, RNA in situ) PMID:21267068
- Maob (monoamine oxidase B): (TS23, RNA in situ) PMID:21267068
- Matn1 (matrilin 1, cartilage matrix protein): (TS23, RNA in situ) PMID:21267068
- Mia (MIA SH3 domain containing): (TS23, RNA in situ) PMID:21267068
- Mir140 (microRNA 140): (TS23, RNA in situ) PMID:21267068
- Mir470 (microRNA 470): (TS23, RNA in situ) PMID:21267068
- Mpped2 (metallophosphoesterase domain containing 2): (TS23, RNA in situ) PMID:21267068
- Ndrg2 (N-myc downstream regulated gene 2): (TS23, RNA in situ) PMID:21267068
- Nog (noggin): (TS23, RNA in situ) PMID:21267068
- P3h1 (prolyl 3-hydroxylase 1): (TS23, RNA in situ) PMID:21267068
- P4ha3 (procollagen-proline, 2-oxoglutarate 4-dioxygenase (proline 4-hydroxylase), alpha polypeptide III): (TS23, RNA in situ) PMID:21267068
- Papss2 (3'-phosphoadenosine 5'-phosphosulfate synthase 2): (TS24, RNA in situ) PMID:17436279
- Pax9 (paired box 9): (TS23, RNA in situ) PMID:21267068
- Pkd1 (polycystin 1, transient receptor potential channel interacting): (TS24, RNA in situ) PMID:10213389; (TS25, RNA in situ) PMID:10213389
- Pla2g4a (phospholipase A2, group IVA (cytosolic, calcium-dependent)): (TS23, RNA in situ) PMID:21267068
- Plekha4 (pleckstrin homology domain containing A4): (TS23, RNA in situ) PMID:21267068
- Podn (podocan): (TS23, RNA in situ) PMID:21267068
- Rab11fip4 (RAB11 family interacting protein 4 (class II)): (TS23, RNA in situ) PMID:21267068
- Rcn2 (reticulocalbin 2): (TS23, RNA in situ) PMID:21267068
- Rflna (refilin A): (TS23, RNA in situ) PMID:21267068
- Rps6ka6 (ribosomal protein S6 kinase A6): (TS23, RNA in situ) PMID:21267068
- Runx1 (runt related transcription factor 1): (TS23, RNA in situ) PMID:21267068
- Sema3d (sema domain, immunoglobulin domain (Ig), short basic domain, secreted, (semaphorin) 3D): (TS23, RNA in situ) PMID:21267068
- Sema6a (sema domain, transmembrane domain (TM), and cytoplasmic domain, (semaphorin) 6A): (TS23, RNA in situ) PMID:21267068
- Sepsecs (Sep (O-phosphoserine) tRNA:Sec (selenocysteine) tRNA synthase): (TS23, RNA in situ) PMID:21267068
- Slc26a2 (solute carrier family 26 (sulfate transporter), member 2): (TS23, RNA in situ) PMID:21267068
- Slc26a7 (solute carrier family 26, member 7): (TS23, RNA in situ) PMID:21267068
- Slc35e3 (solute carrier family 35, member E3): (TS23, RNA in situ) PMID:21267068
- Smoc1 (SPARC related modular calcium binding 1): (TS23, RNA in situ) PMID:21267068
- Sorbs2 (sorbin and SH3 domain containing 2): (TS23, RNA in situ) PMID:21267068
- Sox8 (SRY (sex determining region Y)-box 8): (TS24, knock-in reporter) PMID:11564878
- Sptlc3 (serine palmitoyltransferase, long chain base subunit 3): (TS23, RNA in situ) PMID:21267068
- Ss18l2 (SS18, nBAF chromatin remodeling complex subunit like 2): (TS23, RNA in situ) PMID:21267068
- Ssr1 (signal sequence receptor, alpha): (TS23, RNA in situ) PMID:21267068
- Stard3nl (STARD3 N-terminal like): (TS23, RNA in situ) PMID:21267068
- Stk32b (serine/threonine kinase 32B): (TS23, RNA in situ) PMID:21267068
- Tgfa (transforming growth factor alpha): (TS23, RNA in situ) PMID:21267068
- Thsd7a (thrombospondin, type I, domain containing 7A): (TS23, RNA in situ) PMID:21267068
- Tmem254 (transmembrane protein 254): (TS23, RNA in situ) PMID:21267068
- Tmem50b (transmembrane protein 50B): (TS23, RNA in situ) PMID:21267068
- Tnfaip8 (tumor necrosis factor, alpha-induced protein 8): (TS23, RNA in situ) PMID:21267068
- Tox (thymocyte selection-associated high mobility group box): (TS23, RNA in situ) PMID:21267068
- Trps1 (transcriptional repressor GATA binding 1): (TS23, RNA in situ) PMID:21267068
- Trpv4 (transient receptor potential cation channel, subfamily V, member 4): (TS23, RNA in situ) PMID:21267068
- Ucma (upper zone of growth plate and cartilage matrix associated): (TS28, knock-in reporter) PMID:22155508
- Wwp2 (WW domain containing E3 ubiquitin protein ligase 2): (TS23, RNA in situ) PMID:21267068
- Zc3h18 (zinc finger CCCH-type containing 18): (TS23, RNA in situ) PMID:21267068
- Zfp536 (zinc finger protein 536): (TS23, RNA in situ) PMID:21267068

Identifier: EMAPA:18698
Parent terms: is a respiratory system cartilage; part of respiratory system connective tissue
